microRNA set: hyperuricemia
Species: Mus musculus
Database: miEAA, MNDR mature

microRNAs (1):
- mmu-miR-34a-5p
